# mevalonic aciduria

Organism: Xenopus laevis
Source: Alliance of Genome Resources disease annotations
Evidence codes: IEA electronic annotation

A peroxisomal disease that is characterized by cortical atrophy, microcephaly, dysmorphic facies, muscular hypotonia and intellectual disability and has material basis in mutation in the MVK gene that results in deficiency of mevalonate kinase and impaired cholesterol. biosynthesis.

Associated genes (7):
- mvk.L (mevalonate kinase L homeolog): implicated via orthology, IEA based on MVK (Hsa)
- crp.L (C-reactive protein, pentraxin-related L homeolog): marker via orthology, IEA based on CRP (Hsa)
- tnf.S (tumor necrosis factor S homeolog): marker via orthology, IEA based on TNF (Hsa)
- tnf.L (tumor necrosis factor L homeolog): marker via orthology, IEA based on TNF (Hsa)
- crp.4.L (C-reactive protein, pentraxin-related, gene 4 L homeolog): marker via orthology, IEA based on CRP (Hsa)
- crp.2.S (C-reactive protein, pentraxin-related, gene 2 S homeolog): marker via orthology, IEA based on CRP (Hsa)
- crp.2.L (C-reactive protein, pentraxin-related, gene 2 L homeolog): marker via orthology, IEA based on CRP (Hsa)

Identifier: DOID:0050452
Synonyms: DEFICIENCY OF MEVALONATE KINASE; HIDS; MEVA; mevalonate kinase deficiencies; mevalonate kinase deficiency; mevalonicaciduria
Parent terms: is a Hypergammaglobulinemia; is a Metabolic Brain Diseases, Inborn; is a Hereditary Autoinflammatory Diseases; is a peroxisomal disease
